multicentric reticulohistiocytosis
Homo sapiens, Harmonizome dataset DISEASES Text-mining Gene-Disease Association Evidence Scores

A rare systemic granulomatous syndrome characterized by papulonodular skin lesions containing a proliferation of true macrophages associated with arthritis. (Human Disease Ontology, DOID_11824)

Set type: disease
Association: gene-disease associations from automated text-mining of biomedical literature
Measurement: association by text-mining

Genes (17):
- CD68 (CD68 molecule)
- HAVCR1 (hepatitis A virus cellular receptor 1)
- LYZ (lysozyme)
- ACP3 (acid phosphatase 3)
- TNFRSF1B (TNF receptor superfamily member 1B)
- S100A9 (S100 calcium binding protein A9)
- ADGRV1 (adhesion G protein-coupled receptor V1)
- FUT4 (fucosyltransferase 4)
- CD1C (CD1c molecule)
- CD34 (CD34 molecule)
- TNF (tumor necrosis factor)
- CD163 (CD163 molecule)
- CTSK (cathepsin K)
- IL1B (interleukin 1 beta)
- PTPRC (protein tyrosine phosphatase receptor type C)
- IL6 (interleukin 6)
- SEBOX (SEBOX homeobox)
